# GOMF_PEROXISOME_SIGNAL_SEQUENCE_RECEPTOR_ACTIVITY

Organism: Mus musculus
Source: MSigDB 2026.2.Mm, GO molecular function

peroxisome signal sequence receptor activity

Members (6):
- Pex13 (peroxisomal biogenesis factor 13)
- Pex39 (peroxisomal biogenesis factor 39)
- Pex19 (peroxisomal biogenesis factor 19)
- Pex7 (peroxisomal biogenesis factor 7)
- Pex5l (peroxisomal biogenesis factor 5-like)
- Pex5 (peroxisomal biogenesis factor 5)

Exact source: GO:0000268
